Gene list: H3K4me1_erythroblast_mm9_2 (part 1 of 3)
Species: Mus musculus (genes given as human orthologs)
Database: Harmonizome dataset ENCODE Histone Modification Site Profiles
Set type: histone modification site profile
Association: gene-histone modification site profile associations by modification of histone near gene in cell line
Measurement: histone DNA-binding by ChIP-seq

Genes (8005):
A3GALT2, A4GALT, AAAS, AADAT, AAGAB, AAMDC, AAR2, AARS2, AARSD1, AASDH, AASDHPPT, AATF, ABAT, ABCA1, ABCA2, ABCA5, ABCB7, ABCC1, ABCC10, ABCC3, ABCC4, ABCC5, ABCD1, ABCD2, ABCD3,
ABCD4, ABCE1, ABCF2, ABCF3, ABCG2, ABHD1, ABHD10, ABHD13, ABHD14A, ABHD14B, ABHD17B, ABHD18, ABHD3, ABHD6, ABI1, ABI2, ABL1, ABL2, ABLIM2, ABLIM3, ABRACL, ABRAXAS1, ACAA1, ACAA2, ACACA,
ACAD10, ACAD11, ACAD8, ACAD9, ACADL, ACADM, ACADSB, ACAP2, ACAP3, ACAT1, ACAT2, ACBD3, ACBD5, ACBD7, ACCS, ACER1, ACER2, ACER3, ACKR3, ACLY, ACO1, ACOT13, ACOT2, ACOT4, ACOT6,
ACOT7, ACOT8, ACOT9, ACOX1, ACOX3, ACP2, ACP6, ACRBP, ACSF2, ACSL3, ACSL4, ACSS2, ACTL10, ACTL6B, ACTL9, ACTN1, ACTN2, ACTR10, ACTR3B, ACTR6, ACTR8, ACVR2A, ACVR2B, ACY3, ADA,
ADAM15, ADAM17, ADAM1A, ADAM1B, ADAM21, ADAM33, ADAM8, ADAM9, ADAMTS10, ADAMTS17, ADAMTS20, ADAMTS3, ADAMTS4, ADAMTS6, ADAMTS7, ADAP1, ADAP2, ADAR, ADARB1, ADAT1, ADAT2, ADCK1, ADCK5, ADCY3, ADCY5,
ADD3, ADGRA3, ADGRE5, ADGRG3, ADGRG5, ADGRG7, ADGRL1, ADH5, ADHFE1, ADI1, ADIPOR2, ADM, ADM2, ADNP2, ADO, ADORA2A, ADORA2B, ADPGK, ADPRHL1, ADPRM, ADRA2A, ADRM1, ADSS1, AEBP2, AEN,
AFAP1, AFF4, AFG1L, AFG2A, AFG2B, AFG3L1P, AFTPH, AGA, AGAP1, AGAP2, AGBL2, AGBL3, AGBL5, AGER, AGGF1, AGK, AGL, AGO1, AGO2, AGO3, AGO4, AGPAT2, AGPAT3, AGRP, AGTPBP1,
AHCYL1, AHDC1, AHI1, AHNAK, AHR, AHRR, AHSA2P, AIF1L, AIFM1, AIFM2, AIFM3, AIG1, AIMP1, AIP, AIRE, AK1, AK3, AK4, AK7, AKAIN1, AKAP1, AKAP13, AKAP19, AKAP6, AKAP9,
AKIRIN2, AKNA, AKNAD1, AKR1A1, AKR1B1, AKR1B10, AKR1E2, AKR7A2, AKTIP, ALAS1, ALAS2, ALCAM, ALDH16A1, ALDH1A2, ALDH1B1, ALDH1L1, ALDH1L2, ALDH2, ALDH3A2, ALDH3B1, ALDH3B2, ALDH4A1, ALDH5A1, ALDH6A1, ALDH8A1,
ALDOA, ALG1, ALG10B, ALG13, ALG14, ALG2, ALG3, ALG6, ALG8, ALK, ALKBH1, ALKBH3, ALKBH4, ALKBH6, ALMS1, ALOX12, ALOX12B, ALOX15, ALOX5, ALPI, ALPK1, ALPK3, ALPL, ALS2, AMACR,
AMBRA1, AMDHD1, AMER1, AMFR, AMHR2, AMIGO1, AMIGO2, AMMECR1L, AMN, AMOT, AMOTL2, AMT, AMZ2, ANAPC1, ANAPC10, ANAPC15, ANAPC16, ANAPC4, ANAPC5, ANAPC7, ANGEL1, ANGPT1, ANGPTL2, ANK1, ANKIB1,
ANKLE1, ANKLE2, ANKMY1, ANKMY2, ANKRA2, ANKRD12, ANKRD13C, ANKRD13D, ANKRD16, ANKRD17, ANKRD2, ANKRD23, ANKRD26, ANKRD28, ANKRD34B, ANKRD35, ANKRD36, ANKRD37, ANKRD42, ANKRD44, ANKRD45, ANKRD46, ANKRD49, ANKRD50, ANKRD52,
ANKRD53, ANKRD54, ANKRD55, ANKRD6, ANKRD63, ANKS1A, ANKS3, ANKZF1, ANLN, ANO10, ANO6, ANP32A, ANTKMT, ANXA11, ANXA2, ANXA3, ANXA4, ANXA5, ANXA6, ANXA7, AOX1, AP1B1, AP1G1, AP1G2, AP1S1,
AP1S2, AP1S3, AP2A1, AP2B1, AP3B1, AP3M2, AP3S1, AP3S2, AP4E1, AP5B1, AP5Z1, APAF1, APBA1, APBB1, APBB3, APC, APC2, APCDD1, APEX1, APEX2, APH1A, APH1B, APIP, APLF, APLP1,
APMAP, APOBEC1, APOBEC2, APOBEC3B, APOBR, APOC3, APOC4, APOL6, APOO, APP, APPL1, APTX, AQP7, AQP8, AQP9, AQR, ARAF, ARAP3, ARB2A, ARCN1, ARF1, ARF3, ARF4, ARF5, ARF6,
ARFGAP1, ARFGEF2, ARFIP1, ARFIP2, ARFRP1, ARG2, ARHGAP10, ARHGAP12, ARHGAP15, ARHGAP18, ARHGAP19, ARHGAP20, ARHGAP26, ARHGAP28, ARHGAP29, ARHGAP30, ARHGAP31, ARHGAP35, ARHGAP8, ARHGDIB, ARHGDIG, ARHGEF1, ARHGEF10, ARHGEF11, ARHGEF15,
ARHGEF17, ARHGEF18, ARHGEF19, ARHGEF26, ARHGEF28, ARHGEF37, ARHGEF4, ARHGEF6, ARHGEF9, ARID2, ARID3A, ARID4B, ARID5A, ARID5B, ARIH1, ARIH2, ARK2N, ARL1, ARL13B, ARL14EP, ARL15, ARL2BP, ARL3, ARL4A, ARL4C,
ARL4D, ARL5A, ARL5B, ARL5C, ARL6, ARL6IP4, ARL8A, ARMC10, ARMC2, ARMC3, ARMC7, ARMC9, ARMCX1, ARMCX2, ARMCX3, ARMCX5, ARMCX6, ARMH1, ARMH3, ARNT, ARPC3, ARPC5, ARRDC1, ARRDC3, ARRDC4,
ARSA, ARSB, ARSK, ART1, ART5, ARV1, AS3MT, ASAH1, ASAP2, ASAP3, ASB1, ASB13, ASB15, ASB16, ASB3, ASB4, ASB7, ASCC1, ASCC3, ASCL2, ASCL4, ASCL5, ASF1A, ASGR1, ASH1L,
ASH2L, ASIC1, ASNS, ASNSD1, ASPHD1, ASRGL1, ASS1, ATAD1, ATAD2, ATAD2B, ATAD3A, ATCAY, ATE1, ATF2, ATF3, ATF4, ATF6, ATF6B, ATF7, ATF7IP, ATF7IP2, ATG10, ATG101, ATG12, ATG13,
ATG14, ATG16L1, ATG16L2, ATG2A, ATG3, ATG4A, ATG4C, ATG5, ATIC, ATL2, ATM, ATN1, ATOH8, ATOSA, ATOX1, ATP10D, ATP11A, ATP11C, ATP13A1, ATP13A3, ATP1B1, ATP2A3, ATP2B1, ATP2C1, ATP4A,
ATP5F1C, ATP5IF1, ATP5MC3, ATP5MG, ATP5MJ, ATP5MK, ATP5PB, ATP5PF, ATP6V0A2, ATP6V0A4, ATP6V0C, ATP6V0D1, ATP6V0E2, ATP6V1A, ATP6V1C1, ATP6V1D, ATP6V1F, ATP6V1G1, ATP6V1H, ATP7A, ATP8A2, ATP8B1, ATP8B2, ATP9A, ATP9B,
ATPAF1, ATPAF2, ATPSCKMT, ATR, ATRIP, ATRN, ATRNL1, ATRX, ATXN1, ATXN10, ATXN1L, ATXN3, ATXN7, ATXN7L3, ATXN7L3B, AUH, AUP1, AURKAIP1, AVIL, AVL9, AVPI1, AWAT2, AXIN1, AXIN2, AXL,
AZI2, AZIN2, B2M, B3GALT4, B3GAT2, B3GNT1, B3GNT4, B3GNT8, B4GALNT1, B4GALNT2, B4GALNT3, B4GALT1, B9D1, BABAM1, BABAM2, BACE1, BAG1, BAG2, BAG4, BAG5, BAG6, BAHCC1, BAHD1, BAIAP2, BAIAP2L1,
BAIAP3, BAK1, BAMBI, BANF1, BATF2, BATF3, BAZ1A, BAZ1B, BAZ2A, BAZ2B, BBLN, BBOF1, BBS10, BBS12, BBS2, BBS4, BBS5, BBS7, BBS9, BBX, BCAM, BCAP29, BCAP31, BCAR1, BCDIN3D,
BCL10, BCL2, BCL2L11, BCL2L15, BCL2L2, BCL3, BCL6B, BCL7B, BCL7C, BCL9, BCL9L, BCLAF1, BCLAF3, BCO1, BCOR, BCR, BCS1L, BDP1, BEGAIN, BEND3, BEND4, BEND6, BEST1, BEST2, BET1,
BET1L, BEX3, BEX4, BFAR, BFSP1, BGLAP, BHLHA15, BHLHE40, BHLHE41, BICD1, BICDL1, BICDL2, BICRA, BICRAL, BIK, BIN1, BIN2, BIRC3, BIRC6, BIVM, BKGD, BLCAP, BLMH, BLOC1S2, BLOC1S5,
BLOC1S6, BLTP1, BLTP2, BLTP3A, BLTP3B, BLVRA, BLZF1, BMAL1, BMF, BMI1, BMP8A, BMP8B, BMPR1A, BMPR2, BMS1, BNIP1, BNIP3, BNIP3L, BOD1L1, BOK, BOLA1, BOLL, BOP1, BORA, BORCS5,
BORCS7, BPHL, BPNT1, BPTF, BRAF, BRAP, BRAT1, BRCC3, BRD1, BRD2, BRD9, BRF2, BRICD5, BRIP1, BRIX1, BRK1, BRME1, BRMS1, BRMS1L, BRSK1, BRSK2, BRWD1, BSG, BSN, BSPRY,
BST2, BTBD1, BTBD10, BTBD2, BTBD3, BTBD6, BTBD7, BTBD8, BTBD9, BTD, BTF3L4, BTG1, BTG3, BTK, BTN2A2, BTNL10P, BTRC, BUB1B, BUB3, BZW1, BZW2, C10orf88, C11orf65, C11orf71, C12orf43,
C12orf56, C12orf60, C12orf71, C14orf93, C15orf40, C15orf61, C15orf62, C16orf46, C16orf90, C16orf95, C17orf100, C17orf107, C17orf58, C17orf75, C18ORF21, C18orf32, C18orf54, C19orf38, C19orf44, C19orf53, C19orf67, C19orf81, C1D, C1GALT1, C1GALT1C1,
C1orf146, C1orf159, C1orf162, C1orf21, C1orf216, C1orf50, C1orf53, C1orf54, C1orf56, C1orf74, C1QL4, C1QTNF2, C1QTNF6, C1R, C1RL, C1S, C21orf91, C22orf23, C2CD2, C2CD3, C2CD4A, C2CD4C, C2CD4D, C2CD5, C2orf69,
C2orf76, C2orf81, C3AR1, C3orf38, C3orf52, C3orf70, C3orf80, C4orf33, C4orf36, C4orf46, C5orf15, C5orf22, C5orf24, C5orf34, C5orf52, C5orf63, C6orf118, C6orf120, C6orf141, C6orf47, C6orf62, C7orf25, C7orf57, C8G, C8orf33,
C8orf48, C8orf58, C8orf76, C8orf88, C9orf72, C9orf78, C9orf85, CA1, CA12, CA13, CA14, CA4, CA5B, CA7, CA9, CAAP1, CAB39, CAB39L, CABCOCO1, CABIN1, CABLES1, CABLES2, CABP1, CABP2, CABP7,
CABYR, CACFD1, CACNA1B, CACNA1D, CACNA1G, CACNA1S, CACNB3, CACTIN, CACUL1, CACYBP, CADM1, CADM2, CADM3, CADM4, CAGE1, CALCOCO1, CALCRL, CALHM2, CALHM6, CALM3, CALML5, CALR3, CALY, CAMK1, CAMK1D,
CAMK2D, CAMK2G, CAMK2N1, CAMK2N2, CAMKK1, CAMKMT, CAMKV, CAMLG, CAMSAP3, CAMTA1, CAMTA2, CAND2, CANX, CAP1, CAPG, CAPN1, CAPN10, CAPN15, CAPN2, CAPNS1, CAPRIN1, CAPRIN2, CARD10, CARD19, CARD6,
CARD9, CARF, CARM1, CARMIL1, CARMIL3, CASC3, CASD1, CASK, CASKIN1, CASP2, CASP3, CASP6, CASQ1, CASS4, CAST, CASTOR2, CATSPERG, CATSPERZ, CAV2, CAVIN1, CBFA2T2, CBFB, CBLB, CBLIF, CBLL1,
CBLN1, CBLN3, CBR3, CBR4, CBS, CBX1, CBX2, CBX4, CBX8, CBY1, CC2D1A, CC2D1B, CC2D2A, CCAR1, CCAR2, CCDC102A, CCDC107, CCDC112, CCDC116, CCDC117, CCDC120, CCDC122, CCDC125, CCDC126, CCDC127,
CCDC13, CCDC134, CCDC137, CCDC138, CCDC14, CCDC141, CCDC148, CCDC15, CCDC150, CCDC154, CCDC157, CCDC158, CCDC166, CCDC17, CCDC171, CCDC177, CCDC18, CCDC181, CCDC183, CCDC184, CCDC191, CCDC22, CCDC25, CCDC27, CCDC28A,
CCDC32, CCDC34, CCDC38, CCDC40, CCDC43, CCDC47, CCDC50, CCDC59, CCDC6, CCDC61, CCDC63, CCDC66, CCDC69, CCDC71L, CCDC77, CCDC83, CCDC86, CCDC88A, CCDC88B, CCDC89, CCDC90B, CCDC91, CCDC92, CCDC93, CCER2,
CCHCR1, CCL17, CCL22, CCL27, CCM2, CCNA2, CCNB1IP1, CCNB2, CCNC, CCND1, CCND2, CCNDBP1, CCNE2, CCNF, CCNG1, CCNG2, CCNH, CCNI, CCNJ, CCNJL, CCNO, CCNQP1, CCNT1, CCNY, CCP110,
CCPG1, CCR2, CCSER2, CCT3, CCT5, CCT6B, CCT8, CCZ1, CD14, CD164L2, CD1D, CD200R1, CD247, CD248, CD276, CD2BP2, CD302, CD320, CD37, CD3D, CD3G, CD46, CD48, CD52, CD55,
CD6, CD63, CD7, CD72, CD80, CD9, CDA, CDADC1, CDC14A, CDC14B, CDC16, CDC25C, CDC37L1, CDC42, CDC42BPB, CDC42EP5, CDC42SE2, CDC50A, CDC50B, CDC5L, CDC7, CDC73, CDCA5, CDCA7, CDCA7L,
CDCP1, CDCP2, CDH15, CDH24, CDH5, CDHR5, CDIN1, CDIP1, CDK1, CDK10, CDK11B, CDK13, CDK16, CDK18, CDK20, CDK2AP1, CDK5R1, CDK5R2, CDK5RAP1, CDK5RAP2, CDK6, CDK9, CDKAL1, CDKL2, CDKL5,
CDKN1B, CDKN1C, CDKN2B, CDKN2C, CDKN2D, CDKN3, CDNF, CDPF1, CDR2, CDR2L, CDS1, CDYL2, CEACAM1, CEBPB, CEBPD, CEBPG, CEBPZ, CELA2A, CELA3B, CELF3, CELF6, CELSR1, CELSR2, CELSR3, CENPC,
CENPE, CENPF, CENPH, CENPI, CENPL, CENPM, CENPN, CENPO, CENPP, CENPQ, CENPS, CENPV, CENPW, CEP104, CEP112, CEP120, CEP126, CEP128, CEP15, CEP152, CEP162, CEP164, CEP170B, CEP19, CEP192,
CEP20, CEP250, CEP295, CEP41, CEP43, CEP44, CEP55, CEP57L1, CEP72, CEP76, CEP78, CEP83, CEP85, CEP85L, CEP95, CEP97, CEPT1, CERK, CERS1, CERS2, CERS4, CERS5, CERS6, CETN2, CETN3,
CFAP100, CFAP119, CFAP126, CFAP184, CFAP206, CFAP210, CFAP263, CFAP276, CFAP298, CFAP299, CFAP300, CFAP36, CFAP410, CFAP418, CFAP44, CFAP45, CFAP52, CFAP57, CFAP58, CFAP70, CFAP77, CFAP90, CFAP96, CFL1, CGAS,
CGN, CGREF1, CH25H, CHAC1, CHAC2, CHAD, CHCHD1, CHCHD2, CHCHD4, CHCHD5, CHCHD6, CHCT1, CHD1, CHD1L, CHD3, CHD4, CHD6, CHD9, CHEK1, CHEK2, CHFR, CHGA, CHGB, CHIC2, CHID1,
CHKA, CHKB, CHLSN, CHMP1A, CHMP2B, CHMP3, CHMP4C, CHMP5, CHMP6, CHMP7, CHN1, CHORDC1, CHPF, CHPT1, CHRAC1, CHRD, CHRM4, CHRNA5, CHRNB4, CHST12, CHST14, CHST15, CHST2, CHST8, CHSY3,
CHTF18, CHTF8, CHTOP, CHUK, CHURC1, CIAO2A, CIAO2B, CIART, CIB1, CIB2, CIB3, CIBAR1, CIBAR2, CIDEA, CIDEB, CILP2, CIMAP1A, CIMAP1D, CIMIP2B, CIMIP5, CIMIP6, CINP, CIP2A, CIPC, CIROZ,
CISD1, CISD3, CITED1, CITED2, CIZ1, CKAP2, CKAP2L, CKAP4, CKB, CKLF, CKS2, CLASP1, CLASP2, CLBA1, CLCA1, CLCC1, CLCF1, CLCN4, CLCN5, CLCN7, CLDN12, CLDN23, CLDN25, CLDN3, CLDN4,
CLDN5, CLDN9, CLEC11A, CLEC16A, CLEC2D, CLEC3B, CLEC4G, CLGN, CLHC1, CLIC3, CLIC5, CLIC6, CLIP1, CLIP2, CLIP3, CLK4, CLMB, CLN3, CLN5, CLN6, CLN8, CLNS1A, CLOCK, CLPB, CLPTM1,
CLPTM1L, CLPX, CLSPN, CLSTN3, CLTA, CLTB, CLYBL, CMA1, CMC1, CMC2, CMSS1, CMTM1, CMTM3, CMTM4, CMTM6, CMTM7, CMTM8, CMTR2, CMYA5, CNBD2, CNDP2, CNIH1, CNIH3, CNIH4, CNKSR1,
CNMD, CNN1, CNN3, CNNM4, CNOT1, CNOT11, CNOT2, CNOT4, CNOT6, CNOT6L, CNOT7, CNP, CNPY2, CNPY3, CNPY4, CNR2, CNTD1, CNTFR, CNTLN, COA3, COA4, COA6, COA7, COA8, COBLL1,
COCH, COG1, COG4, COG5, COG6, COG7, COIL, COL18A1, COL1A1, COL1A2, COL23A1, COL4A3, COL4A4, COL5A3, COL8A2, COL9A2, COLEC11, COLGALT1, COMMD1, COMMD10, COMMD2, COMMD3, COMMD4, COMMD6, COMMD7,
COMMD8, COMMD9, COMP, COMT, COMTD1, COPA, COPB1, COPB2, COPE, COPG2, COPRS, COPS4, COPS5, COPS7A, COPS7B, COPS8, COPS9, COPZ2, COQ10A, COQ2, COQ3, COQ4, COQ5, COQ6, COQ7,
COQ8A, CORIN, CORO2A, CORO6, CORO7, COTL1, COX10, COX14, COX15, COX16, COX18, COX19, COX4I2, COX5A, COX5B, COX6B1, COX7A1, COX7A2, COX7A2L, COX7B, COX7C, COX8A, COXFA4, COXFA4L2, CPA1,
CPAP, CPEB1, CPEB2, CPED1, CPLANE1, CPLANE2, CPLX1, CPLX2, CPM, CPNE2, CPNE3, CPNE5, CPNE6, CPNE7, CPNE9, CPPED1, CPQ, CPSF2, CPSF6, CPSF7, CPT1C, CPTP, CR1L, CRADD, CREB3L1,
CREB3L2, CREBBP, CREBL2, CREBZF, CREG2, CRELD1, CRIM1, CRIP3, CRIPT, CRISP2, CRISPLD2, CRK, CRLF2, CRNKL1, CROT, CRPPA, CRTAP, CRY1, CRYBA4, CRYBB1, CRYBG1, CRYL1, CRYZ, CSAD, CSDC2,
CSDE1, CSF1, CSF2, CSF2RB, CSGALNACT1, CSGALNACT2, CSNK1E, CSNK1G1, CSNK1G2, CSNK1G3, CSNK2A2, CSPG5, CSRNP2, CSRNP3, CSRP1, CSRP2, CST3, CST6, CST7, CSTB, CSTF2, CSTF2T, CSTF3, CSTL1, CSTPP1,
CTBP2, CTBS, CTCF, CTCFL, CTDSPL, CTDSPL2, CTH, CTIF, CTNNAL1, CTNNB1, CTNNBL1, CTNS, CTPS1, CTPS2, CTR9, CTSA, CTSC, CTSE, CTSK, CTSL, CTSO, CTTN, CTTNBP2, CTTNBP2NL, CTU1,
CTU2, CUEDC1, CUEDC2, CUL1, CUL2, CUL3, CUL4B, CUL7, CUL9, CUTA, CUTC, CWC15, CWC25, CWF19L1, CWF19L2, CX3CL1, CXADR, CXCL10, CXCL16, CXCR4, CXorf38, CXXC1, CXXC5, CYB561, CYB561A3,
CYB5B, CYB5D1, CYB5D2, CYB5R4, CYBA, CYBC1, CYBRD1, CYCS, CYFIP1, CYFIP2, CYGB, CYLD, CYP1A1, CYP1B1, CYP20A1, CYP26A1, CYP27A1, CYP27B1, CYP2B6, CYP2R1, CYP2S1, CYP2U1, CYP39A1, CYP46A1, CYP4F22,
CYP4F3, CYP4X1, CYP51A1, CYRIA, CYRIB, CYS1, CYSTM1, CYTH1, CYTH2, CYTIP, CZIB, D2HGDH, DACT1, DACT3, DAG1, DAGLA, DAGLB, DALRD3, DANCR, DAND5, DAO, DAP, DAPK1, DARS1, DARS2,
DAZAP2, DAZL, DBI, DBN1, DBNDD1, DBNDD2, DBR1, DBT, DCAF1, DCAF11, DCAF12L1, DCAF13, DCAF15, DCAF17, DCAF4, DCAF5, DCAF8, DCAKD, DCBLD1, DCBLD2, DCLK2, DCLRE1C, DCP1A, DCTN1, DCTN2,
DCTN3, DCTN4, DCTN5, DCTN6, DCUN1D2, DCUN1D3, DCUN1D5, DCXR, DDAH1, DDB1, DDB2, DDC, DDHD2, DDI2, DDIT4, DDN, DDOST, DDRGK1, DDT, DDX1, DDX10, DDX11, DDX17, DDX18, DDX19B,
DDX23, DDX25, DDX27, DDX31, DDX39A, DDX3X, DDX42, DDX43, DDX46, DDX49, DDX50, DDX51, DDX52, DDX55, DDX59, DEAF1, DECR1, DEDD2, DEF6, DEF8, DELE1, DENND10, DENND11, DENND1A, DENND1B,
DENND1C, DENND2B, DENND2C, DENND2D, DENND3, DENND4C, DENND5B, DENND6B, DENR, DEPDC1, DEPDC1B, DEPDC5, DEPDC7, DEPP1, DEPTOR, DERA, DESI2, DET1, DEXI, DFFA, DFFB, DGAT2, DGCR2, DGCR8, DGKE,
DGKH, DGKQ, DGUOK, DHCR24, DHCR7, DHDDS, DHODH, DHRS1, DHRS11, DHRS3, DHRS4, DHRS7, DHRS7B, DHX15, DHX16, DHX29, DHX30, DHX32, DHX33, DHX34, DHX35, DHX36, DHX38, DHX40, DHX57,
DHX58, DIABLO, DIMT1, DIP2A, DIP2B, DIP2C, DIPK1A, DIPK1B, DIRAS1, DIS3, DIS3L, DIS3L2, DISP2, DIXDC1, DKKL1, DLAT, DLD, DLEC1, DLG1, DLG4, DLG5, DLGAP5, DLK2, DLL1, DLL3,
DLX1, DMAC1, DMAC2, DMAC2L, DMAP1, DMBX1, DMC1, DMKN, DMRT2, DMRTC2, DMTF1, DMTN, DMXL1, DMXL2, DNA2, DNAAF10, DNAAF2, DNAAF4, DNAAF5, DNAAF9, DNAH11, DNAH2, DNAH6, DNAH7, DNAH8,
DNAI1, DNAI7, DNAJA4, DNAJB13, DNAJB14, DNAJB3P, DNAJB5, DNAJB9, DNAJC1, DNAJC10, DNAJC11, DNAJC12, DNAJC13, DNAJC15, DNAJC16, DNAJC17, DNAJC18, DNAJC19, DNAJC2, DNAJC21, DNAJC22, DNAJC24, DNAJC27, DNAJC28, DNAJC7,
DNAJC8, DNAJC9, DNAL1, DNAL4, DNALI1, DNASE2B, DNER, DNLZ, DNM1, DNM1L, DNM2, DNM3, DNMBP, DNMT3A, DNMT3B, DNMT3L, DNPH1, DNTTIP2, DOC2A, DOCK2, DOCK4, DOCK5, DOCK6, DOCK7, DOCK9,
DOK3, DOK7, DOLK, DONSON, DOP1A, DORIP1, DPAGT1, DPCD, DPEP2, DPF2, DPH1, DPH3, DPH5, DPH6, DPH7, DPM3, DPP4, DPP7, DPP8, DPP9, DPPA3, DPY19L3, DPY19L4, DPYSL2, DPYSL5,
DR1, DRAM1, DRAM2, DRC12, DRC2, DRC4, DRC5, DRC7, DRD4, DRG1, DROSHA, DSCC1, DSE, DSEL, DSN1, DSP, DST, DSTN, DSTYK, DTD1, DTD2, DTNB, DTNBP1, DTWD2, DTX2,
DTX3, DTX3L, DTX4, DTYMK, DUOX2, DUOXA2, DUS4L, DUSP1, DUSP10, DUSP11, DUSP12, DUSP14, DUSP16, DUSP18, DUSP19, DUSP2, DUSP22, DUSP23, DUSP3, DUSP4, DUSP5, DUSP6, DUSP7, DUSP9, DXO,
DYDC1, DYNC1I2, DYNC1LI1, DYNC1LI2, DYNC2H1, DYNC2I1, DYNC2LI1, DYNLT1, DYNLT2, DYNLT2B, DYNLT3, DYRK2, DYRK4, DZANK1, DZIP1, DZIP1L, DZIP3, E2F1, E2F4, E2F5, E2F6, E2F7, EAPP, EARS2, EBAG9,
EBF1, EBF2, EBF3, EBF4, EBNA1BP2, EBP, EBPL, ECD, ECE1, ECHDC1, ECHDC2, ECHDC3, ECHS1, ECI2, ECPAS, ECSIT, ECT2, EDA, EDC3, EDC4, EDDM3B, EDEM2, EDNRA, EDRF1, EED,
EEF1A1, EEF1AKMT1, EEF1AKMT3, EEF1B2, EEF1D, EEF1E1, EEF2, EEF2KMT, EEFSEC, EEIG1, EEIG2, EEPD1, EFCAB10, EFCAB12, EFCAB14, EFCAB7, EFCAB8, EFEMP2, EFHB, EFHC1, EFL1, EFNA1, EFNA3, EFNA4, EFNA5,
EFNB1, EFNB2, EFR3A, EFR3B, EFS, EGFL7, EGLN1, EGLN3, EGR2, EGR3, EGR4, EHBP1, EHD4, EHMT1, EI24, EID2, EID2B, EIF1AD, EIF1AX, EIF1B, EIF2A, EIF2AK2, EIF2AK3, EIF2AK4, EIF2B2,
EIF2B5, EIF2D, EIF2S2, EIF2S3, EIF3C, EIF3E, EIF3F, EIF3J, EIF3K, EIF4A3, EIF4E, EIF4E2, EIF4E3, EIF4EBP1, EIF4G3, EIF5A, EIF5A2, EIPR1, ELAC1, ELAC2, ELAPOR1, ELAPOR2, ELAVL3, ELAVL4, ELF4,
ELK1, ELK4, ELL, ELMOD2, ELMOD3, ELOA, ELOVL1, ELOVL2, ELOVL3, ELOVL4, ELOVL5, ELOVL7, ELP1, ELP2, ELP3, ELP4, ELP6, EMB, EMC2, EMC3, EMC4, EMC7, EMC9, EMD, EME1,
EMG1, EML4, EML5, EML6, EMP3, EMSY, ENC1, ENDOV, ENGASE, ENHO, ENKUR, ENO1, ENO2, ENO4, ENOX2, ENPP1, ENPP4, ENPP5, ENTHD1, ENTPD1, ENTPD2, ENTPD3, ENTPD5, ENTPD6, ENTPD7,
ENTR1, ENY2, EOGT, EP400, EPAS1, EPB41L1, EPB41L2, EPB41L4A, EPB41L4B, EPB41L5, EPC1, EPC2, EPCAM, EPDR1, EPG5, EPHA1, EPHA10, EPHA4, EPHA7, EPHA8, EPHB2, EPHB3, EPHB6, EPHX1, EPHX2,
EPHX3, EPHX4, EPM2A, EPN2, EPN3, EPOP, EPRS1, EPS8L2, ERAP1, ERBB3, ERBIN, ERC1, ERCC1, ERCC3, ERCC4, ERCC5, ERCC6, ERCC6L2, ERCC8, ERG28, ERGIC1, ERI2, ERI3, ERICH1, ERICH2,
ERICH6, ERLEC1, ERLIN1, ERLIN2, ERMP1, ERO1B, ERP29, ERP44, ERRFI1, ESAM, ESF1, ESPL1, ESPN, ESPNL, ESRP1, ESRRA, ESS2, ESYT1, ESYT2, ESYT3, ETAA1, ETFB, ETFBKMT, ETFDH, ETFRF1,
ETHE1, ETNK1, ETNK2, ETS1, ETS2, ETV1, ETV2, ETV3, ETV4, ETV5, ETV6, EVA1B, EVC, EVC2, EVI2A, EVI2B, EVI5, EVI5L, EVL, EVPL, EXD2, EXO5, EXOC1, EXOC3, EXOC3L1,
EXOC3L4, EXOC4, EXOC6B, EXOC7, EXOC8, EXOG, EXOSC1, EXOSC10, EXOSC3, EXOSC5, EXOSC7, EXOSC9, EXTL1, EXTL2, EXTL3, EYA3, EZH1, EZH2, F2, F2RL1, F2RL2, F2RL3, F3, F8A1, FA2H,
FAABTP, FAAH, FAAP20, FABP3, FADD, FADS2, FADS3, FADS6, FAF1, FAH, FAHD2A, FAIM, FAM107B, FAM110B, FAM114A1, FAM120B, FAM120C, FAM124A, FAM131B, FAM133B, FAM135A, FAM13A, FAM149B1, FAM151A, FAM151B,
FAM156A, FAM161B, FAM163A, FAM167B, FAM168A, FAM169A, FAM169BP, FAM171A2, FAM174A, FAM174B, FAM178B, FAM184B, FAM187B, FAM193A, FAM193B, FAM199X, FAM204A, FAM216A, FAM217B, FAM219A, FAM219B, FAM221A, FAM221B, FAM222A, FAM227A,
FAM228B, FAM229A, FAM229B, FAM234B, FAM241B, FAM25C, FAM32A, FAM3C, FAM43A, FAM50A, FAM76A, FAM78A, FAM78B, FAM89A, FAM89B, FAM8A1, FAM91A1, FAN1, FANCA, FANCB, FANCC, FANCD2, FANCF, FANCG, FANCI,
FANCL, FANCM, FANK1, FAR1, FARP2, FARSA, FAS, FASN, FASTKD1, FASTKD2, FASTKD3, FASTKD5, FAT4, FAU, FBH1, FBLN2, FBXL13, FBXL14, FBXL15, FBXL16, FBXL17, FBXL19, FBXL2, FBXL20, FBXL21P,
FBXL3, FBXL4, FBXO16, FBXO17, FBXO2, FBXO21, FBXO22, FBXO24, FBXO25, FBXO27, FBXO28, FBXO3, FBXO30, FBXO32, FBXO33, FBXO34, FBXO36, FBXO4, FBXO41, FBXO43, FBXO44, FBXO46, FBXO47, FBXO48, FBXO5,
FBXO7, FBXO8, FBXW10, FBXW5, FBXW8, FBXW9, FCGR2A, FCGRT, FCHO2, FCHSD1, FCHSD2, FCSK, FDX1, FDX2, FDXR, FEM1B, FER, FERMT3, FERRY3, FES, FEZ2, FFAR1, FGD2, FGD3, FGD6,
FGF1, FGF18, FGF19, FGF2, FGF22, FGF3, FGF9, FGFBP3, FGFR1OP2, FGFR3, FGGY, FGL2, FGR, FHIP1B, FHIT, FHL1, FHL3, FHL5, FHOD3, FIBCD1, FIBP, FICD, FIG4, FIMP1, FIRRM,
FIS1, FITM2, FIZ1, FJX1, FKBP10, FKBP11, FKBP14, FKBP1A, FKBP1B, FKBP2, FKBP3, FKBP5, FKBP9, FKBPL, FKRP, FKTN, FLAD1, FLCN, FLI1, FLJ22184, FLNA, FLNB, FLNC, FLOT1, FLRT1,
FLVCR1, FLVCR2, FLYWCH1, FLYWCH2, FMC1, FMN1, FMN2, FMNL3, FMO1, FMO5, FMR1, FN1, FNBP1L, FNDC10, FNDC3A, FNDC3B, FNDC4, FNIP1, FNTA, FNTB, FOCAD, FOLR2, FOSL1, FOSL2, FOXA1,
FOXB2, FOXC1, FOXC2, FOXD1, FOXD2, FOXE1, FOXH1, FOXI3, FOXJ1, FOXJ2, FOXJ3, FOXK2, FOXM1, FOXO1, FOXO4, FOXO6, FOXQ1, FPGT, FRA10AC1, FRAS1, FREM2, FREM3, FREY1, FRG1, FRMD5,
FRMD6, FRMPD1, FRS3, FSCN1, FSD1L, FSIP1, FTL, FTSJ1, FTSJ3, FUBP3, FUCA1, FUNDC1, FUNDC2, FUOM, FUT4, FUT7, FUT8, FXR1, FXR2, FXYD7, FYB1, FYN, FYRD1, FYTTD1, FZD3,
FZD4, FZD6, FZD8, FZD9, G2E3, G6PC3, G6PD, GAA, GAB1, GAB2, GAB3, GABARAP, GABBR1, GABPA, GABRB3, GABRD, GADD45G, GADD45GIP1, GAL, GAL3ST1, GALC, GALM, GALNS, GALNT11, GALNT15,
GALNT4, GALR2, GALT, GANC, GAPDH, GAPVD1, GAR1, GAS2, GAS5, GAS6, GASK1B, GATA3, GATA6, GATAD1, GATB, GATM, GBE1, GBF1, GBP3, GBP7, GBX2, GCA, GCAT, GCC2, GCDH,
GCFC2, GCGR, GCH1, GCHFR, GCN1, GCNT4, GCNT7, GCSH, GDAP2, GDF1, GDF3, GDF6, GDF9, GDI1, GDPD5, GDPGP1, GEM, GEMIN2, GEMIN5, GEMIN6, GEMIN8, GEN1, GET1, GET3, GFER,
GFI1, GFM1, GFM2, GFOD1, GFPT1, GFRA3, GFRA4, GFY, GGA1, GGACT, GGCT, GGH, GGNBP1, GGPS1, GGT7, GGTA1P, GHDC, GHITM, GHR, GHRL, GID4, GIGYF1, GIMAP5, GIN1, GINM1,
GINS1, GINS2, GINS3, GINS4, GIP, GIPC2, GJA1, GJA3, GJA4, GJB2, GJB5, GJC1, GJD3, GK5, GKAP1, GLA, GLB1, GLB1L2, GLE1, GLI1, GLIPR1, GLIS1, GLIS2, GLMN, GLOD4,
GLP1R, GLRX2, GLRX3, GLS2, GLT8D1, GLTP, GLTPD2, GLUD1, GLYCTK, GLYR1, GM2A, GMCL1, GMDS, GMFG, GMIP, GMNN, GMPPA, GNA14, GNA15, GNAO1, GNAQ, GNAS-AS1, GNAT2, GNAZ, GNB1,
GNB1L, GNB3, GNB4, GNG10, GNG12, GNG13, GNG2, GNG3, GNG4, GNG5, GNG7, GNG8, GNL1, GNL3L, GNMT, GNPDA1, GNPDA2, GNPNAT1, GNPTAB, GNPTG, GOLGA1, GOLGA3, GOLGA5, GOLM2, GOLT1A,
GOLT1B, GON4L, GON7, GORAB, GOSR1, GOSR2, GOT1, GOT1L1, GP1BB, GP5, GPALPP1, GPAM, GPAT2, GPAT3, GPATCH1, GPATCH11, GPATCH2, GPATCH3, GPATCH4, GPATCH8, GPBP1, GPC1, GPC2, GPC3, GPC4
